Organism: Rattus norvegicus
Source: miEAA, GO Annotations indirect mature

microRNAs (4):
rno-miR-146a-5p, rno-miR-21-5p, rno-miR-29a-3p, rno-miR-9a-5p

microRNA set: NF-kappaB complex (GO:0071159)
